cerebral venous thrombosis
Rattus norvegicus, Rat Genome Database disease ontology annotations

This disease involves formation of a blood clot (thrombus) inside a cerebral vein, causing the obstruction of blood flow.

Identifier: DOID:9001211
Synonyms: cerebral vein thrombosis; CVT; thrombosis of cerebral vein
Parent terms: is a intracranial thrombosis; is a Venous Thrombosis
Evidence codes: ISO sequence orthology

Genes annotated directly (4):
- Fbn2 (fibrillin 2): ISO from ClinVar
- Gpx3 (glutathione peroxidase 3): ISO PMID:18096833
- Kif11 (kinesin family member 11): ISO from ClinVar PMID:22284827
- Proc (protein C, inactivator of coagulation factors Va and VIIIa): ISO from ClinVar PMID:1868249

Shown not to apply (1):
- Gpx3 : no association, ISO PMID:19095977
